# protein/peptide accumulation: decreased (glucitol)

Organism: Saccharomyces cerevisiae S288C
Source: Saccharomyces Genome Database phenotype annotations

Genes whose perturbation gives this phenotype (1):
- CDC37 (Hsp90 co-chaperone CDC37): reduction of function, classical genetics, strong reduction in the levels of Hog1p relative to control cells treated with 2M sorbitol PMID:17220467

Parent terms: is a protein/peptide accumulation: decreased
